Organism: Homo sapiens
Source: Enrichr library ARCHS4 TFs Coexp
Set type: genes whose expression correlates most with the named gene across public RNA-seq samples
Resource: http://amp.pharm.mssm.edu/archs4

Genes (299):
ABCC6P1, ABCF2, AC005682.6, AC073333.1, AHCTF1, ALG1L15P, ALPG, AMD1, ANO10, AP1M2, APELA, APLP2, AR, ARGFX, ARHGAP8, ARHGEF16, ARHGEF2, ARHGEF5, ARL4D, ATP1B3P1, ATP2C2, ATP8B1, AURKC, B3GNT3, B3GNT7,
BAIAP2L1, BCAM, BECN2, BEND3, BIK, BPIFA2, BRDT, BTN1A1, C11orf52, C1DP2, C1orf116, C6orf132, CANT1, CAPZB, CASZ1, CBLC, CCNB1, CCNE1, CDC42BPG, CDC50B, CDC6, CDH1, CDH3, CDR2, CDS1,
CFAP58, CGN, CLDN3, CLDN4, CLDN7, CNKSR1, CORO2A, CRB3, CTAGE15, CTAGE4, CTAGE8, CTB-25J19.1, CTD-2265D6.2, CYB561, DAXX, DHX57, DNAH5, DNAJC15, DPPA2, DPPA3, DPPA3P2, DPPA5, DPRX, DROSHA, DSG2,
DUXA, DUXB, ELF3, ELMO3, EPCAM, EPHA1, EPHX3, EPN3, EPS8L2, ESRP1, ESRP2, F11R, FAM151A, FHIP1A, FOXA1, FOXA3, FOXR1, FRAT2, FUT3, FXYD3, FZD7, GALNT3, GATA6, GGACT, GIP,
GNA11, GRHL2, HHLA2, HNRNPAB, HNRNPCL1, HNRNPCL2, HNRNPCL3, HNRNPCL4, IHH, IL17B, INAVA, IRF2BP2, IRF6, JPT2, JUP, KCNK5, KDF1, KDM1A, KHDC1L, KHDC1P1, KHDC3L, KIAA1217, KIF26A, KLF17, KLF5,
KLRG2, KRT18, KRT19, KRTCAP3, LAD1, LEUTX, LHFPL1, LLGL2, LSR, LYPD6B, MAJIN, MAL2, MAP7, MARVELD3, MBD3L2, MBD3L3, MFSD2A, MISP, MKRN4P, MLPH, MRPL49, MRPS15, MST1R, MTA3, MYH14,
MYO5B, NAA11, NANOGNB, NHSL3, NOLC1, NR2F6, OOSP2, OSBPL1A, P4HB, PABPC1, PCDH1, PDCL3, PKD1L3, PKP3, PLCB3, PLEKHA7, PODXL, POU5F1B, PRAMEF1, PRAMEF11, PRAMEF12, PRAMEF14, PRAMEF15, PRAMEF17, PRAMEF18,
PRAMEF19, PRAMEF20, PRAMEF22, PRAMEF25, PRAMEF26, PRAMEF27, PRAMEF4, PRAMEF5, PRAMEF6, PRAMEF8, PRAMEF9, PRDX1, PRICKLE1, PRR15, PRR15L, PRSS22, PRSS58, PRSS8, PTPRF, RAB25, RALBP1, RBBP8NL, RBM4, RBM47, RBMY1A1,
RBPMS2, RFPL4A, RFPL4B, RHOD, RIPK4, RP11-1113L8.6, RP11-1137G4.4, RP11-1217F2.22, RP11-184J23.2, RP11-20I20.1, RP11-257K9.8, RP11-265D19.6, RP11-341D18.2, RP11-402P6.12, RP11-402P6.15, RP11-432M8.17, RP11-544M22.13, RP11-554D14.4, RP11-561N12.2, RP11-88I21.1, RPS4Y1, S100A13, S100A14, S100A16, SACK1H,
SALL4, SCNN1A, SDAD1P1, SERTAD1, SERTAD3, SHROOM3, SIAH1, SIPA1L3, SLC16A1, SLC39A1, SLC44A4, SLC6A5, SNAI1P1, SNAPC2, SNX18P8, SORD, SOX15, SPAG5, SPDEF, SPINT1, SPINT2, SPMIP9, SPON2, SSX2B, SSX4,
SSX4B, ST14, SUDS3, SULT1A2, SUPT16H, TACSTD2, TAFA3, TAS1R1, TDRD1, TENT5B, TEX19, TFAP2C, TJP3, TMC4, TMEM125, TMEM37, TMEM54, TMEM82, TMEM92, TNPO3, TOM1L1, TPRX1, TPRX2, TRAF4, TRIM53AP,
TRIM60, TRIM75, TRIR, TSPAN1, TUBB4B, TUNAR, UBE2C, UBE2S, VGLL1, VN2R19P, WWC1, YRDC, YY1, ZFP42, ZIM3, ZNF239, ZNF280A, ZNF296, ZNF534, ZNF679, ZNF723, ZNF735, ZSCAN4, ZSCAN5B

Gene list: OVOL2 human tf ARCHS4 coexpression
